# tendon formation

Organism: Danio rerio
Source: ZFIN single-gene phenotypes, by affected structure or process
Aspect: biological process

The process that gives rise to a tendon. This process pertains to the initial formation of a tendon from unspecified parts.

Genes whose perturbation gives this phenotype (1):
- psmb1 (proteasome 20S subunit beta 1): (process quality) psmb1<hi2939Tg/hi2939Tg> ZDB-PUB-240823-2

Identifier: GO:0035992
Parent terms: is a anatomical structure formation involved in morphogenesis; part of tendon development
